# Sudden Arrhythmia Death Syndrome

Organism: Homo sapiens
Source: Enrichr library Rare Diseases AutoRIF Gene Lists
Set type: genes associated with a disease
Resource: https://amp.pharm.mssm.edu/geneshot/

Genes (109):
- ABCC9 (ATP binding cassette subfamily C member 9)
- ACADVL (acyl-CoA dehydrogenase very long chain)
- ACE (angiotensin I converting enzyme)
- AHR (aryl hydrocarbon receptor)
- AKAP9 (A-kinase anchoring protein 9)
- ANG (angiogenin)
- ANK2 (ankyrin 2)
- APCS (amyloid P component, serum)
- ARNT (aryl hydrocarbon receptor nuclear translocator)
- ASL (argininosuccinate lyase)
- BAD (BCL2 associated agonist of cell death)
- CA2 (carbonic anhydrase 2)
- CACNA1C (calcium voltage-gated channel subunit alpha1 C)
- CACNA2D1 (calcium voltage-gated channel auxiliary subunit alpha2delta 1)
- CACNB2 (calcium voltage-gated channel auxiliary subunit beta 2)
- CAD (carbamoyl-phosphate synthetase 2, aspartate transcarbamylase, and dihydroorotase)
- CALM1 (calmodulin 1)
- CALM2 (calmodulin 2)
- CALM3 (calmodulin 3)
- CASP3 (caspase 3)
- CASQ2 (calsequestrin 2)
- CAST (calpastatin)
- CAV1 (caveolin 1)
- CAV3 (caveolin 3)
- CCS (copper chaperone for superoxide dismutase)
- COIL (coilin)
- CYP2D6 (cytochrome P450 family 2 subfamily D member 6 (gene/pseudogene))
- CYP3A4 (cytochrome P450 family 3 subfamily A member 4)
- CYP3A5 (cytochrome P450 family 3 subfamily A member 5)
- DMPK (DM1 protein kinase)
- DPP6 (dipeptidyl peptidase like 6)
- DSG2 (desmoglein 2)
- DSP (desmoplakin)
- ERG (ETS transcription factor ERG)
- GJA1 (gap junction protein alpha 1)
- GPD1L (glycerol-3-phosphate dehydrogenase 1 like)
- HCN4 (hyperpolarization activated cyclic nucleotide gated potassium channel 4)
- HEY2 (hes related family bHLH transcription factor with YRPW motif 2)
- HP (haptoglobin)
- HRAS (HRas proto-oncogene, GTPase)
- IK (IK cytokine)
- INA (internexin neuronal intermediate filament protein alpha)
- JUP (junction plakoglobin)
- KCNA1 (potassium voltage-gated channel subfamily A member 1)
- KCNA5 (potassium voltage-gated channel subfamily A member 5)
- KCND2 (potassium voltage-gated channel subfamily D member 2)
- KCND3 (potassium voltage-gated channel subfamily D member 3)
- KCNE1 (potassium voltage-gated channel subfamily E regulatory subunit 1)
- KCNE2 (potassium voltage-gated channel subfamily E regulatory subunit 2)
- KCNE3 (potassium voltage-gated channel subfamily E regulatory subunit 3)
- KCNH1 (potassium voltage-gated channel subfamily H member 1)
- KCNH2 (potassium voltage-gated channel subfamily H member 2)
- KCNH6 (potassium voltage-gated channel subfamily H member 6)
- KCNJ2 (potassium inwardly rectifying channel subfamily J member 2)
- KCNJ5 (potassium inwardly rectifying channel subfamily J member 5)
- KCNJ8 (potassium inwardly rectifying channel subfamily J member 8)
- KCNQ1 (potassium voltage-gated channel subfamily Q member 1)
- KCNQ2 (potassium voltage-gated channel subfamily Q member 2)
- KIN (Kin17 DNA and RNA binding protein)
- KIT (KIT proto-oncogene, receptor tyrosine kinase)
- KY (kyphoscoliosis peptidase)
- LMNA (lamin A/C)
- MAL (mal, T cell differentiation protein (MAL blood group))
- MECP2 (methyl-CpG binding protein 2)
- MOK (MOK protein kinase)
- MPI (mannose phosphate isomerase)
- MVP (major vault protein)
- MYH7 (myosin heavy chain 7)
- NAV1 (neuron navigator 1)
- NEDD4 (NEDD4 E3 ubiquitin protein ligase)
- NEDD4L (NEDD4 like E3 ubiquitin protein ligase)
- NMS (neuromedin S)
- NODAL (nodal growth differentiation factor)
- NOS1AP (nitric oxide synthase 1 adaptor protein)
- OSCAR (osteoclast associated Ig-like receptor)
- OTC (ornithine transcarbamylase)
- PAH (phenylalanine hydroxylase)
- PHOX2B (paired like homeobox 2B)
- PKP2 (plakophilin 2)
- PRKAG2 (protein kinase AMP-activated non-catalytic subunit gamma 2)
- PRKN (parkin RBR E3 ubiquitin protein ligase)
- PTS (6-pyruvoyltetrahydropterin synthase)
- RANGRF (RAN guanine nucleotide release factor)
- REN (renin)
- RYR1 (ryanodine receptor 1)
- RYR2 (ryanodine receptor 2)
- RYR3 (ryanodine receptor 3)
- SCD (stearoyl-CoA desaturase)
- SCN10A (sodium voltage-gated channel alpha subunit 10)
- SCN1A (sodium voltage-gated channel alpha subunit 1)
- SCN1B (sodium voltage-gated channel beta subunit 1)
- SCN2B (sodium voltage-gated channel beta subunit 2)
- SCN3B (sodium voltage-gated channel beta subunit 3)
- SCN4B (sodium voltage-gated channel beta subunit 4)
- SCN5A (sodium voltage-gated channel alpha subunit 5)
- SCN8A (sodium voltage-gated channel alpha subunit 8)
- SGK1 (serum/glucocorticoid regulated kinase 1)
- SHD (Src homology 2 domain containing transforming protein D)
- SNTA1 (syntrophin alpha 1)
- TG (thyroglobulin)
- TLE5 (TLE family member 5, transcriptional modulator)
- TPTE (transmembrane phosphatase with tensin homology)
- TRDN (triadin)
- TRIO (trio Rho guanine nucleotide exchange factor)
- TRPM4 (transient receptor potential cation channel subfamily M member 4)
- TTN (titin)
- TYR (tyrosinase)
- UBC (ubiquitin C)
- VCL (vinculin)
